Organism: Rattus norvegicus
Source: Gene Ontology annotations
Aspect: biological process
Evidence codes: IBA biological aspect of ancestor; IDA direct assay; IEA electronic annotation; IMP mutant phenotype; ISO sequence orthology; ISS sequence or structural similarity

Genes annotated directly (10):
- Dpysl2 (dihydropyrimidinase-like 2): involved in, IDA PMID:19755421
- Lin7a (lin-7 cell polarity scaffold A): acts upstream of or within, ISO | involved in, IBA
- Mylk2 (myosin light chain kinase 2): involved in, IMP PMID:15980175
- Nlgn1 (neuroligin 1): involved in, IMP PMID:19628693
- Rab3a (RAB3A, member RAS oncogene family): involved in, ISO
- Snapin (SNAP-associated protein): involved in, ISS; IBA; ISO
- Snca (synuclein alpha): acts upstream of or within, ISO | involved in, IBA
- Spg11 (SPG11 vesicle trafficking associated, spatacsin): involved in, IBA; IEA; ISO
- Tmem230 (transmembrane protein 230): involved in, ISS; IBA
- Tor1a (torsin family 1, member A): involved in, ISS; IEA; ISO

Genes annotated directly: involved in, IBA (7):
- Kifc2 (kinesin family member C2)
- Lin7b (lin-7 cell polarity scaffold B)
- Lin7c (lin-7 cell polarity scaffold C)
- Htt (huntingtin)
- Cdk5 (cyclin-dependent kinase 5)
- Kif5a (kinesin family member 5A)
- Kif5b (kinesin family member 5B)

Genes annotated directly: acts upstream of or within, ISO (4):
Ctnnb1, Fgfr2, Psen1, Synj1

Further genes annotated to more specific terms (29):
- Ap1g1 (adaptor related protein complex 1 subunit gamma 1)
- Ap1s2 (adaptor related protein complex 1 subunit sigma 2)
- Ap3b1 (adaptor related protein complex 3 subunit beta 1)
- Ap3b2 (adaptor related protein complex 3 subunit beta 2)
- Ap3d1 (adaptor related protein complex 3 subunit delta 1)
- Ap3m1 (adaptor related protein complex 3 subunit mu 1)
- Ap3m2 (adaptor related protein complex 3 subunit mu 2)
- Ap3s1 (adaptor related protein complex 3 subunit sigma 1)
- Ap3s2 (adaptor related protein complex 3 subunit sigma 2)
- Arf1 (ARF GTPase 1)
- Bloc1s1 (biogenesis of lysosomal organelles complex-1, subunit 1)
- Bloc1s2 (biogenesis of lysosomal organelles complex-1, subunit 2)
- Bloc1s3 (biogenesis of lysosomal organelles complex-1, subunit 3)
- Bloc1s4 (biogenesis of lysosomal organelles complex 1 subunit 4)
- Bloc1s5 (biogenesis of lysosomal organelles complex 1 subunit 5)
- Bloc1s6 (biogenesis of lysosomal organelles complex 1 subunit 6)
- Btbd8 (BTB domain containing 8)
- Cltb (clathrin, light chain B)
- Dnm1 (dynamin 1)
- Dnm2 (dynamin 2)
- Dnm3 (dynamin 3)
- Dtnbp1 (dystrobrevin binding protein 1)
- ENSRNOG00000062839
- Kif1a (kinesin family member 1A)
- Kif1b (kinesin family member 1B)
- Madd (MAP-kinase activating death domain)
- Mx1 (MX dynamin like GTPase 1)
- Mx2 (MX dynamin like GTPase 2)
- Trim46 (tripartite motif-containing 46)

GO term: synaptic vesicle transport
The directed movement of synaptic vesicles.
Identifier: GO:0048489
Parent terms: is a transport; is a cellular process; is a establishment of vesicle localization; is a synaptic vesicle localization
Child terms with annotated genes: synaptic vesicle budding (11); synaptic vesicle cytoskeletal transport (20)
